Gene set: Ganglioside GT3 (d18:1/26:1(17Z))
Species: Homo sapiens
Database: Harmonizome dataset HMDB Metabolites of Enzymes
Link: http://www.hmdb.ca/metabolites/HMDB12081
Set type: metabolite
Association: protein-metabolite associations by manual literature curation
Measurement: association by literature curation

Genes (39):
B3GNT5, PIGH, PIGQ, PIGP, CD1B, PIGF, PLEKHA8P1, CD1C, PIGN, NPC2, GLTP, PIGL, PIGB, PIGM, PLEKHA8, GBGT1, GM2A, PIGV, PIGZ, B3GALT5, PIGU, PIGW, LBP, CD1E, GLTPD2,
PIGS, PIGA, CD1A, PIGY, CD1D, PIGC, GPAA1, PIGO, PIGG, PIGK, PIGX, PIGT, GBA2, CPTP
